# Papss2

Organism: Mus musculus
Source: miEAA, miRTarBase mature

microRNAs (2):
mmu-miR-301b-3p mmu-miR-19b-3p
